# C9orf66

Organism: Homo sapiens
Source: miEAA, miRTarBase mature

microRNAs (6):
hsa-miR-100-5p, hsa-miR-4652-3p, hsa-miR-4743-3p, hsa-miR-5003-3p, hsa-miR-526b-5p, hsa-miR-627-3p
